ITM2B-related cerebral amyloid angiopathy 1
Rattus norvegicus, Alliance of Genome Resources disease annotations

A cerebral amyloid angiopathy characterized by onset in the 4th to 6th decade of life, progressive mental deterioration, spasticity, muscular rigidity but no tremors, spontaneous movements or sensory changes that has material basis in heterozygous mutation in the ITM2B gene on chromosome 13q14.

Identifier: DOID:0070029
Synonyms: ABRI AMYLOIDOSIS; cerebral amyloid angiopathy, British type; familial British dementia; FBD; presenile dementia with spastic ataxia
Parent terms: is a autosomal dominant disease; is a CST3-related cerebral amyloid angiopathy; is a cerebral amyloid angiopathy
Evidence codes: IEA electronic annotation

Associated genes (1):
- Itm2b (integral membrane protein 2B): marker via orthology, IEA based on ITM2B (Hsa)
